Cell type: T helper(Th) cell, Spleen
Species: Mus musculus
Database: CellMarker 2.0
Papers: Dependence on Bcl6 and Blimp1 drive distinct differentiation of murine memory and follicular helper CD4+ T cells. The Journal of experimental medicine 2021 (PMID 34792530)
Tissue: Spleen
Condition: normal

Marker genes (1):
- Cxcr6 (C-X-C motif chemokine receptor 6): experiment (PMID 34792530)
